Organism: Rattus norvegicus
Source: Gene Ontology annotations
Aspect: molecular function
Evidence codes: IBA biological aspect of ancestor; IEA electronic annotation; ISO sequence orthology

Genes annotated directly (2):
- Scara5: enables, IEA; IBA; ISO
- Timd2 (T-cell immunoglobulin and mucin domain containing 2): enables, ISO

GO term: ferritin receptor activity
Combining with ferritin, and delivering ferritin into the cell via endocytosis.
Identifier: GO:0070287
Synonyms: ferritin complex receptor activity
Parent terms: is a cargo receptor activity
